# fatty acid 2-hydroxylase activity

Organism: Xenopus tropicalis
Source: Gene Ontology annotations
Aspect: molecular function
Evidence codes: IBA biological aspect of ancestor; IEA electronic annotation

Catalysis of the hydroxylation of the C-2 position in a fatty acid. The 2-hydroxylation may occur on free fatty acids or within the fatty acyl chain of a sphingolipid.

Genes annotated directly (1):
- fa2h (fatty acid 2-hydroxylase): enables, IEA; IBA

Identifier: GO:0080132
Synonyms: fatty acid alpha-hydroxylase activity
Parent terms: is a oxidoreductase activity, acting on paired donors, with incorporation or reduction of molecular oxygen, another compound as one donor, and incorporation of one atom of oxygen
